Organism: Mus musculus
Source: Alliance of Genome Resources curated wild-type expression
Aspect: anatomical structure

Genes expressed here (70):
- Adamts17 (ADAM metallopeptidase with thrombospondin type 1 motif 17): (TS27, RNA in situ) PMID:41034152
- Barx2 (BarH-like homeobox 2): (TS28, RNA in situ) PMID:15728386; (TS28, knock-in reporter) PMID:15728386
- Bcl2l11 (BCL2 like 11): (TS28, knock-in reporter) PMID:11709185
- Bnc1 (basonuclin zinc finger protein 1): (TS28, immunohistochemistry) PMID:9810705; (TS27, immunohistochemistry) PMID:9810705; 1 more
- Bnc2 (basonuclin zinc finger protein 2): (TS28, knock-in reporter) PMID:26923665; (TS27, knock-in reporter) PMID:26923665; 1 more
- Cd34 (CD34 antigen): (TS28, immunohistochemistry) PMID:26923665
- Cdh1 (cadherin 1): (TS27, immunohistochemistry) PMID:9226036
- Cdh3 (cadherin 3): (TS27, immunohistochemistry) PMID:9226036; (TS26, immunohistochemistry) PMID:9226036
- Egfr (epidermal growth factor receptor): (TS26, immunohistochemistry) PMID:27105606; (TS28, immunohistochemistry) PMID:27105606
- Epgn (epithelial mitogen): (TS28, immunohistochemistry) PMID:15611079
- Ezh2 (enhancer of zeste 2 polycomb repressive complex 2 subunit): (TS28, immunohistochemistry) PMID:19303854
- Fgf13 (fibroblast growth factor 13): (TS28, immunohistochemistry) PMID:23603273
- Foxn1 (forkhead box N1): (TS28, RNA in situ) PMID:10559501
- Fras1 (Fraser extracellular matrix complex subunit 1): (TS28, immunohistochemistry) PMID:17462874
- Frem1 (Fras1 related extracellular matrix protein 1): (TS28, immunohistochemistry) PMID:17462874
- Frem2 (Fras1 related extracellular matrix protein 2): (TS28, immunohistochemistry) PMID:17462874
- Frem3 (Fras1 related extracellular matrix protein 3): (TS28, immunohistochemistry) PMID:17462874
- Fzd1 (frizzled class receptor 1): (TS26, RNA in situ) PMID:15245425; (TS28, RNA in situ) PMID:15245425
- Fzd10 (frizzled class receptor 10): (TS28, RNA in situ) PMID:15245425
- Fzd5 (frizzled class receptor 5): (TS26, RNA in situ) PMID:15245425; (TS28, RNA in situ) PMID:15245425
- Gja1 (gap junction protein, alpha 1): (TS28, immunohistochemistry) PMID:7889986; (TS26, immunohistochemistry) PMID:7889986
- Gja5 (gap junction protein, alpha 5): (TS28, immunohistochemistry) PMID:7889986
- Gjc1 (gap junction protein, gamma 1): (TS26, immunohistochemistry) PMID:7889986
- Gsdma3 (gasdermin A3): (TS28, immunohistochemistry) PMID:29245976
- Hmgn1 (high mobility group nucleosomal binding domain 1): (TS28, immunohistochemistry) PMID:19303948
- Hmgn2 (high mobility group nucleosomal binding domain 2): (TS28, immunohistochemistry) PMID:19303948
- Hoxa4 (homeobox A4): (TS27, RNA in situ) PMID:11091084
- Hoxd11 (homeobox D11): (TS28, RNA in situ) PMID:7779685
- Hoxd9 (homeobox D9): (TS28, RNA in situ) PMID:7779685
- Hr (Hr, lysine demethylase and nuclear receptor corepressor): (TS26, RNA in situ) PMID:10536052
- Krt14 (keratin 14): (TS28, immunohistochemistry) PMID:22995554; (TS28, immunohistochemistry) PMID:19470461
- Krt15 (keratin 15): (TS28, immunohistochemistry) PMID:21373883; (TS27, immunohistochemistry) PMID:21373883
- Krt17 (keratin 17): (TS28, immunohistochemistry) PMID:9786956; (TS27, immunohistochemistry) PMID:9786956
- Krt20 (keratin 20): (TS28, immunohistochemistry) PMID:22811268
- Krt31 (keratin 31): (TS28, RNA in situ) PMID:10559501
- Krt33b (keratin 33B): (TS28, RNA in situ) PMID:10559501
- Krt6 (keratin 6): (TS28, immunohistochemistry) PMID:9786956
- Krt75 (keratin 75): (TS28, immunohistochemistry) PMID:19270025
- Krt8 (keratin 8): (TS26, immunohistochemistry) PMID:7544943
- Lamc1 (laminin, gamma 1): (TS28, immunohistochemistry) PMID:17462874
- Lef1 (lymphoid enhancer binding factor 1): (TS28, immunohistochemistry) PMID:23029304
- Lgr5 (leucine rich repeat containing G protein coupled receptor 5): (TS28, knock-in reporter) PMID:23954751
- Lmo4 (LIM domain only 4): (TS28, knock-in reporter) PMID:15805422; (TS28, immunohistochemistry) PMID:15805422
- Lypd3 (Ly6/Plaur domain containing 3): (TS28, immunohistochemistry) PMID:21339181
- Maged1 (MAGE family member D1): (TS28, RNA in situ) PMID:18772898; (TS28, immunohistochemistry) PMID:18772898
- Megf9 (multiple EGF-like-domains 9): (TS27, immunohistochemistry) PMID:16981854
- Mki67 (antigen identified by monoclonal antibody Ki 67): (TS28, immunohistochemistry) PMID:19303854; (TS28, immunohistochemistry) PMID:25038042; 2 more
- Mtf2 (metal response element binding transcription factor 2): (TS28, RNA in situ) PMID:17266133
- Ncam1 (neural cell adhesion molecule 1): (TS26, immunohistochemistry) PMID:9815282; (TS28, immunohistochemistry) PMID:9815282; 2 more
- Ngfr (nerve growth factor receptor (TNFR superfamily, member 16)): (TS28, immunohistochemistry) PMID:18772898
- Nhlh1 (nescient helix loop helix 1): (TS26, knock-in reporter) PMID:17004922
- Nsdhl (NAD(P) dependent steroid dehydrogenase-like): (TS28, immunohistochemistry) PMID:19631568; (TS27, immunohistochemistry) PMID:19631568
- Nusap1 (nucleolar and spindle associated protein 1): (TS28, immunohistochemistry) PMID:20807801
- Pax6 (paired box 6): (TS28, immunohistochemistry) PMID:22811268
- Ptgs2 (prostaglandin-endoperoxide synthase 2): (TS28, immunohistochemistry) PMID:14632179
- Rrp15 (ribosomal RNA processing 15 homolog): (TS28, RNA in situ) PMID:17163456
- Sdc1 (syndecan 1): (TS28, immunohistochemistry) PMID:19427408
- Sdcbp (syndecan binding protein): (TS26, immunohistochemistry) PMID:23180153
- Smad2 (SMAD family member 2): (TS28, immunohistochemistry) PMID:22995554
- Smad3 (SMAD family member 3): (TS28, immunohistochemistry) PMID:22995554
- Snai2 (snail family zinc finger 2): (TS28, immunohistochemistry) PMID:20147965; (TS27, immunohistochemistry) PMID:20147965
- Sox13 (SRY (sex determining region Y)-box 13): (TS28, knock-in reporter) PMID:30638933
- Tcf7l1 (transcription factor 7 like 1 (T cell specific, HMG box)): (TS28, immunohistochemistry) PMID:25038042; (TS28, knock-in reporter) PMID:25038042
- Trp63 (transformation related protein 63): (TS28, immunohistochemistry) PMID:19303948
- Tsku (tsukushi, small leucine rich proteoglycan): (TS27, knock-in reporter) PMID:22995554
- Wls (wntless WNT ligand secretion mediator): (TS28, immunohistochemistry) PMID:23029304
- Wnk1 (WNK lysine deficient protein kinase 1): (TS28, RNA in situ) PMID:23451271
- Wnt11 (WNT family member 11): (TS28, RNA in situ) PMID:11520664
- Wnt5a (WNT family member 5A): (TS28, immunohistochemistry) PMID:29245976; (TS28, RNA in situ) PMID:11520664
- Zswim6 (zinc finger SWIM-type containing 6): (TS27, immunohistochemistry) PMID:25105228

Structure: hair outer root sheath
Identifier: EMAPA:32793
Parent terms: part of hair root sheath
